# sports

Organism: Homo sapiens
Source: Harmonizome dataset GeneRIF Biological Term Annotations
Set type: biological term
Association: gene-biological term associations from literature-supported statements describing functions of genes
Measurement: association by literature curation

Genes (11):
ADRB3, FTO, UCP2, CGA, AGT, ACTN3, ACE, AMPD1, PER3, HIF1A, IL6
